RAB3GAP1
Homo sapiens, miEAA, NPInter mature

microRNAs (56):
- hsa-miR-138-2-3p
- hsa-miR-515-3p
- hsa-miR-4263
- hsa-miR-600
- hsa-miR-545-3p
- hsa-miR-4317
- hsa-miR-518c-3p
- hsa-miR-338-3p
- hsa-miR-1271-5p
- hsa-miR-200a-3p
- hsa-miR-4277
- hsa-miR-522-3p
- hsa-miR-330-3p
- hsa-miR-1911-3p
- hsa-miR-1286
- hsa-miR-326
- hsa-miR-15a-3p
- hsa-miR-141-3p
- hsa-miR-593-3p
- hsa-miR-200b-3p
- hsa-miR-29c-3p
- hsa-miR-432-3p
- hsa-miR-2115-3p
- hsa-miR-96-3p
- hsa-miR-922
- hsa-miR-933
- hsa-miR-29b-1-5p
- hsa-miR-526b-3p
- hsa-miR-335-3p
- hsa-miR-29b-2-5p
- hsa-miR-144-3p
- hsa-miR-153-3p
- hsa-miR-3065-3p
- hsa-miR-607
- hsa-miR-1224-3p
- hsa-miR-4294
- hsa-miR-576-3p
- hsa-miR-145-3p
- hsa-miR-4279
- hsa-miR-3174
- hsa-miR-4309
- hsa-miR-1248
- hsa-miR-216a-3p
- hsa-miR-939-5p
- hsa-miR-216b-5p
- hsa-miR-1264
- hsa-miR-224-3p
- hsa-miR-877-3p
- hsa-miR-516b-3p
- hsa-miR-3161
- hsa-miR-4269
- hsa-miR-3121-3p
- hsa-miR-29a-3p
- hsa-miR-490-3p
- hsa-miR-619-3p
- hsa-miR-625-3p
